# Refractory anemia with excess blasts I

Organism: Homo sapiens
Source: Enrichr library DisGeNET
Set type: genes associated with a disease
Resource: https://www.disgenet.org

Genes (11):
PIP4K2A, PAFAH1B1, TET2, SRSF2, ASXL1, CXXC4, SF3B1, AURKB, XRCC1, RARS1, YWHAE
